# Hippo signaling pathway core components (SWH-C)

Organism: Drosophila melanogaster
Source: FlyBase signaling pathways

Members (6):
- hpo (hippo)
- mats (mob as tumor suppressor)
- Rae1 (Rae1)
- sav (salvador)
- wts (warts)
- yki (yorkie)

Identifier: FBgg0000913
Parent terms: subgroup of Hippo signaling pathway (SWH)
